# silent mating-type cassette heterochromatin formation

Organism: Schizosaccharomyces pombe
Source: Gene Ontology annotations
Aspect: biological process
Evidence codes: EXP inferred from experiment; IBA biological aspect of ancestor; IC inferred by curator; IDA direct assay; IEA electronic annotation; IGI genetic interaction; IMP mutant phenotype

Repression of transcription at silent mating-type loci by alteration of the structure of chromatin.

Genes annotated directly (28):
- ago1 (argonaute): involved in, IMP PMID:15218150; IDA PMID:15475954
- atf1 (Atf-CREB family transcription factor Atf1): involved in, IDA PMID:15218150; EXP PMID:15292231; EXP PMID:16246721
- chp1 (heterochromatin (HP1) family chromodomain protein Chp1): involved in, EXP PMID:15372076; IDA PMID:15475954; IMP PMID:15743828; IEA
- chp2 (heterochromatin (HP1) family chromodomain protein Chp2): involved in, IMP PMID:10835380
- cid12 (poly(A) polymerase Cid12): involved in, IC
- clr1 (SHREC complex intermodule linker subunit Clr1): involved in, IMP PMID:17289569; IMP PMID:8138176
- clr2 (SHREC complex subunit Clr2): involved in, IMP PMID:17289569; IMP PMID:8001791; IMP PMID:8138176; IBA
- clr3 (class 2 histone deacetylase Clr3): involved in, IMP PMID:11884604; EXP PMID:16246721; IMP PMID:17289569; IMP PMID:19136623; 2 more
- clr4 (histone lysine H3-K9 methyltransferase (Suv39) Clr4): involved in, IMP PMID:11283354; IMP PMID:8001791; IEA
- clr5 (silencing factor Clr5): involved in, EXP PMID:21253571; IMP PMID:9055078
- cul4 (CLRC complex subunit, cullin 4): involved in, IMP PMID:16127433
- dcr1 (dicer): involved in, EXP PMID:16246721
- dsh1 (protein dsh1): involved in, IGI with atf1 PMID:22895252
- hrr1 (helicase Hrr1): involved in, IC
- lsd1 (histone demethylase SWIRM1): involved in, IMP PMID:32295063; IEA
- lsd2 (histone demethylase SWIRM2): involved in, IMP PMID:32295063; IEA
- mit1 (SHREC complex ATP-dependent chromatin remodeller Mit1): involved in, IMP PMID:17289569
- pcr1 (DNA-binding transcription factor Pcr1): involved in, IDA PMID:15218150; EXP PMID:15292231; EXP PMID:16246721
- pob3 (histone H2A-H2B chaperone, FACT complex subunit Pob3): involved in, IMP PMID:17614284
- raf1 (CLRC ubiquitin ligase complex WD repeat subunit Raf1/Dos1): involved in, IMP PMID:16157682
- raf2 (CLRC ubiquitin ligase complex subunit Raf2): involved in, IMP PMID:16157682
- rbx1 (SCF ubiquitin ligase complex subunit Rbx1): involved in, IC
- rdp1 (RNA-directed RNA polymerase (RDRC) Rdp1): involved in, IMP PMID:15218150
- rik1 (CLRC ubiquitin ligase complex WD repeat protein Rik1): involved in, EXP PMID:15372076
- sir2 (histone deacetylase, Sirtuin family, NAD-dependent Sir2): involved in, EXP PMID:16246721; IGI with lsd1 PMID:32295063
- stc1 (CLRC complex-Argonaute linker protein Stc1): involved in, IMP PMID:20211136
- swi6 (heterochromatin (HP1) family chromodomain protein Swi6): involved in, EXP PMID:15292231; IMP PMID:1620099; EXP PMID:16246721; IMP PMID:8138176
- tas3 (RITS complex subunit 3): involved in, IMP PMID:14704433; IDA PMID:15475954

Further genes annotated to more specific terms (2):
php3, php5

Identifier: GO:0030466
Synonyms: chromatin silencing at silent mating-type cassette; heterochromatic silencing at silent mating-type cassette; silent mating type cassette region heterochromatin formation; silent mating-type cassette chromatin silencing; silent mating-type cassette heterochromatin assembly; silent-mating type cassette region heterochromatin formation
Parent terms: is a constitutive heterochromatin formation
Child terms with annotated genes: siRNA-mediated silent mating type cassette region heterochromatin formation (3)
